Organism: Sus scrofa
Source: Gene Ontology annotations
Aspect: molecular function
Evidence codes: IBA biological aspect of ancestor; IEA electronic annotation

Genes annotated directly (2):
- SPHK1: enables, IEA; IBA
- SPHK2: enables, IEA; IBA

GO term: sphingosine kinase activity
Catalysis of the reaction: a sphingoid base + ATP = a sphingoid 1-phosphate + ADP + H+.
Identifier: GO:0008481
Parent terms: is a lipid kinase activity; is a phosphotransferase activity, alcohol group as acceptor
